Transcription factor: RARB (retinoic acid receptor beta)
Species: Homo sapiens
Database: ChEA3 tissue library, circulatory
Content: genes co-expressed with the factor in samples of this tissue

Co-expressed genes (300):
SRPK1, RAI14, BMAL2, B4GALT6, MYO10, POP1, LARS2, STARD3NL, TNPO3, EXTL2, TUBA1A, FANCB, GNG12, CEP170, GEMIN5, YWHAQ, GALNT7, ANXA2, PDIA6, MLEC, ARHGAP24, ZWILCH, PAPSS1, UGGT1, MTPN,
ABCE1, PAICS, COPB1, PITRM1, SLC25A15, LYPD1, ARMCX2, VEPH1, NUDCD1, HMGA2, PPIL1, POLR3A, PSMD1, MORF4L2, MGAT2, SYT11, AMPH, KNSTRN, ERLIN1, SPATA22, ITGA2, ENC1, MSN, VDAC1, MLLT11,
SPOCD1, PLS3, WDCP, ANLN, GFM2, SPOCK1, BZW2, FAR2, FOCAD, TNFSF15, AL022067.1, DARS2, PGAM1, CAPZA1, CUL2, PGM2, NRAS, METTL3, RAP1GDS1, EMC1, YIPF5, TLN1, APAF1, GSKIP, PSMD2,
FAM74A3, MAGEL2, RP11-598P20.3, CRKL, SNAP23, TNFRSF10D, CIP2A, ALG8, MCMBP, ETV5, LRRC40, HMMR, CKAP4, DKK1, LYPLA1, DHX15, GSTCD, HSPA8, ZW10, YWHAG, RARS1, TNIK, NCBP1, NAT1, PTPRD,
GPD2, DEPDC1, C10orf88, SMG8, DNAJC14, PDCD11, WDR1, RANBP6, ZNF512, NIPA2, SYNJ2, MCFD2, NUP205, CSTF3, BZW1, CSRP1, ALDH18A1, MRPL19, TXNDC5, ILK, COPA, UBE3C, PCYT1A, ARPC1A, LDAH,
ZMYM1, SPATA31H1, TCP1, BTBD10, ECI2, SGCB, IGF2BP3, GET1, MCM10, MSL3B, CNOT6, GOSR2, MYOF, ZDHHC13, NIPSNAP3A, PFKP, SGO2, RP11-463D19.2, RPRD1A, TRUB1, HEATR1, OBI1, STEAP1B, IPO5, DYNC1LI2,
CPSF3, GOLM1, WDHD1, INTS13, PSMA1, TMEM171, ZNF175, F2RL1, KIFBP, MAN2A1, KNL1, PTK2, ADGRL4, TMEM82, POLR2B, ACLY, XRCC5, FAM114A2, SPATS2, ARMC1, GBP3, DDX1, RP11-686D22.7, CLCN4, SLC25A24,
RNGTT, RRM1, GRB14, UBFD1, XPNPEP1, MFAP3, MTMR6, NOP9, RPN1, PPP4R1, CASP7, PSMD11, TPM3, STT3A, PSMD5, PDIA3, ABCA11P, ZNF887P, DPY19L1, PHF6, POLR1B, ZNF286A, RBMXL2, ZNF823, SHCBP1,
ANXA6, SMS, HYOU1, TNFRSF10B, ANKRD50, RP11-618P13.1, ZNF35, KLHL9, POLQ, SEC23IP, VPS35, ITGB1, RBBP4P2, ORC5, GPN1, ZBED8, FKBP4, CSNK2A1, NUDT15, TUBB8P1, GNPNAT1, PAPSS2, NLN, CDC23, DHX9,
TXNDC9, WASF3, HS6ST2, HSPA8P4, HNRNPC, CAPRIN1, TSLIG3A, WSB2, DYNC1I2, THNSL1, FARSB, KIAA1549L, PKIA, SMARCAD1, CCNA2, DNA2, RP11-529A4.7, SERTM2, RP11-144A16.3, TSNAX-DISC1, ARSJ, MAP1B, EIF2S1, RP11-8H2.1, MSANTD3-TMEFF1,
ZNF547, TAF5, DCBLD1, PDCL3P5, SUSD1, MTMR2, C1GALT1C1, DIAPH3, ASCC3, OAT, MYL12B, UHMK1, DCPH1, ECD, IPO11, PLAA, PLRG1, THBS1, RAD54B, SLFN12, ELP1, EPB41L3, IFFO2, SEC24C, JAM3,
PRC1, GDI2, SRI, E2F8, GLCE, CD59, HSP90B1, NUDT11, STIP1, NCS1, PDP1, UHRF1, HACD3, SFXN1, ZNF627, PLPPR1, AQR, CASP3, AMOTL1, HIGD1A, CLIC1, PLOD2, CLTC, KDM1A, MRPL1
